# endoplasmic reticulum lumen

Organism: Bos taurus
Source: Gene Ontology annotations
Aspect: cellular component
Evidence codes: IBA biological aspect of ancestor; IEA electronic annotation; ISS sequence or structural similarity; TAS traceable author statement

The volume enclosed by the membranes of the endoplasmic reticulum.

Genes annotated directly (15):
- ASPH (aspartate beta-hydroxylase): located in, TAS
- CALR (calreticulin): located in, IEA; ISS
- CCDC134 (coiled-coil domain containing 134): is active in, IBA; IEA
- DNAJB9 (DnaJ heat shock protein family (Hsp40) member B9): is active in, IBA
- ERAP2 (endoplasmic reticulum aminopeptidase 2): is active in, IBA
- F9 (coagulation factor IX): located in, TAS; IEA
- HSPA5 (heat shock protein family A (Hsp70) member 5): is active in, IBA | located in, ISS; IEA
- MINPP1 (multiple inositol-polyphosphate phosphatase 1): is active in, IBA; IEA
- OS9 (OS9 endoplasmic reticulum lectin): is active in, IBA | located in, IEA; ISS
- P4HB (prolyl 4-hydroxylase subunit beta): is active in, IEA | located in, IEA; ISS
- PDIA3 (protein disulfide isomerase family A member 3): located in, IEA; ISS
- PRL (prolactin): located in, TAS
- SUMF1 (sulfatase modifying factor 1): is active in, IEA | located in, ISS; IEA
- TOR4A (torsin family 4 member A): is active in, IBA
- TXNDC12 (thioredoxin domain containing 12): is active in, IBA | located in, ISS; IEA | part of, ISS; IEA

Genes annotated directly: is active in, IEA (4):
TBXAS1 PTGS2 BLOC1S6 VKORC1

Genes annotated directly: located in, IEA (36):
A0AAA9SI25 RNASET2 TXNDC5 GPX7 JMJD8 POGLUT2 UGGT1 DNAJB11 CERCAM P4HA1 A0A3Q1MRD2 RCN1 TOR1A PDIA4 CYP2W1 ERLEC1 A0AAA9TIB6 UGGT2 GPX8 P4HA3 SERPINH1 SLC27A2 DNAJC3 CALR3 SDF2L1
PDIA5 HYOU1 P4HA2 TMEM43 ERP44 ERP29 FLT3 FKBP10 PDIA6 TOR3A SPSB1

Genes annotated directly: is active in, IBA | located in, IEA (7):
DNAJC10 EOGT FOXRED2 RDH5 SELENOF TOR1B TOR2A

Genes annotated directly: located in, ISS; IEA (11):
COLGALT1, ERP27, HSP90B1, MANF, MZB1, POGLUT1, PPIB, RCN3, RESP18, SIL1, SUMF2

Further genes annotated to more specific terms (6):
SRL CLU CALU SEL1L SYVN1 LRPAP1

Identifier: GO:0005788
Synonyms: cisternal lumen; endoplasmic reticulum cisterna; ER cisterna; ER lumen
Parent terms: is a intracellular organelle lumen; part of endoplasmic reticulum
Child terms with annotated genes: sarcoplasmic reticulum lumen (5); luminal surveillance complex (3); rough endoplasmic reticulum lumen (1); perinuclear endoplasmic reticulum lumen (1)
